# 2310044G17Rik

Organism: Mus musculus
Source: miEAA, miRTarBase mature

microRNAs (1):
mmu-miR-362-5p
